PMC4551554-204 2015 1573 MOESM3 ESM.xlsx-HDACi Consensus UP-sheet2-Symbol
Homo sapiens, Enrichr library Rummagene signatures

Study: PMC4551554
Set type: gene sets mined from supplementary tables of open-access papers
Resource: https://rummagene.com/

Labelled up (390):
SCN4B, KRT8, SLC1A3, SP140, CDK6, SNAI2, DUSP5, RELN, DNER, NANS, FOXH1, PODXL, BNC2, MSX1, BAG2, MUC4, ALCAM, PKM, RABGAP1L, COMTD1, OLFML3, PLSCR1, OLFM3, MYOF, EDNRA,
EDNRB, TMEM144, CDH1, NPR3, SEMA3E, FAM43A, S100A6, CGNL1, TRPS1, INSC, RPS24, COBL, PLA2G2A, SFMBT2, NME8, LACC1, TFAP2B, PPARGC1B, SULT1C2, SERPINB9, ESRP1, PPIC, ASS1, CCM2L, GJA3,
ABAT, CORO2A, RNF150, PIPOX, FAM162B, TNFRSF11B, MICA, MAGI2, CDC50B, IGF2, EBF1, PAX3, PFKP, SLITRK6, STMN2, STAT6, KITLG, CLDN23, PDGFA, RAB11FIP4, ETS1, PRNP, EOGT, TARS1, PCDH8,
PLAU, TRIM9, AMER2, MICB, CD24, PCDH7, CLIC6, ALKAL2, PGM1, SLC16A1, VAMP8, BMP5, ETNK1, IRX1, PRSS8, CEBPD, PHLDA2, RHOB, MEF2C, CXCL12, MNDA, COL1A2, SLC7A11, TAC1, IRX3,
S100A11, NKD1, NRP1, SLC18B1, SELENOP, VGLL1, BMP4, RARRES2, HAPLN1, FZD10, PITX2, TFAP2C, TDRP, NRP2, ERBB3, NABP1, F2RL1, POU5F1, FOXD3, TMEM64, BRI3BP, ADAMTS17, SRPX, USP28, CNTN1,
DPPA5, OSBPL10, STC1, LHFPL6, LNX1, ADAMTS15, MID1IP1, NOG, CR1, OPCML, BHLHE40, LRRC17, ITIH5, TACSTD2, PDPN, CHRM3, TWIST1, LRRN3, RASL12, GNG11, PYHIN1, GRHL3, TRIM14, ZFP42, ELF3,
LAMA4, JCAD, SLC39A8, POLR3G, BAZ1A, CXXC5, MYCN, EDN1, SLIT2, IQGAP1, TFPI2, TSPO, SLC2A14, FGFBP3, COLEC12, GATA2, RIMS1, CXCL5, LAMP2, GAD1, TRIM6, CTHRC1, MUC15, CEBPB, BMPER,
LGALS3, SEC24D, GPD1L, CDON, HPDL, LYZL6, GNAS, LPAR6, MACC1, GABRB3, MCOLN3, DEPDC7, COL5A3, FOXC1, NANOG, CXCL6, ATP8B1, GREM1, TOX, RNF144B, KIT, HLA-DMA, DEPTOR, RNF43, SNAP25,
NQO1, SPINK2, SOX8, RHOBTB3, NEFL, ARID5B, POU5F1B, ITGA9, ANGPT1, CNRIP1, THRB, SPHK1, GABRB2, SEMA3C, MIA, CACNA2D1, LIFR, KLF5, SPP1, EFNA1, NPTX2, CXCL14, CDH18, PDIA5, ESRP2,
PLA2G7, ELK3, CEP85L, CCDC69, PLAT, BCL11A, RASEF, ARRB1, L1CAM, DCAF4, PRKCB, ZNF750, CRIP1, IGFBP7, SP5, SCGB3A2, SKAP2, PCDH10, HK1, RAB31, S100A10, SCG3, TRNP1, PAX7, STEAP1,
SP140L, CASP8, SCRG1, PPM1K, NANOGP8, EPCAM, IL20RB, ANKH, LYN, CPXM2, COL6A3, SLC7A5, CLDN7, ZYG11A, MBOAT1, TFAP2A, GADD45B, IRX2, TACC1, WFDC2, PKDCC, CLDN6, SOX10, GATA3, RBP1,
TNFRSF12A, PDGFC, ATP23, GALNT3, HSPA4L, CR1L, ACSM3, FERMT1, EPB41L3, TPD52L1, RGS5, UGT8, BMP2, TNIK, NPY, SLC43A1, KIAA0040, MCC, CRABP2, FGD5, LAYN, VGLL3, MAN1A1, MEOX1, WNT4,
SLC16A4, DCAF4L1, CNMD, FOXO1, KCTD12, NANOGP1, KANK4, PPP1R3B, LACTB, AJAP1, CHODL, RIPK4, FLT1, PDGFRA, SAT1, CALCA, NGFR, DSC2, HAS2, RAB3C, RUNX1T1, CYP1B1, ANXA2, CPE, ZHX2,
HEY2, PLOD2, IDH3A, HNMT, LHX8, LZTS1, NMI, VASH2, CDH3, ARHGAP18, NAV3, L1TD1, SH3KBP1, PRRG1, HACD1, BAMBI, PDYN, ROR1, GLS, STRA6, CDH9, NEFM, ITGA8, PDE3A, PRSS12,
MYLIP, ANXA2P2, NMNAT2, RAB20, CD9, PDE4DIP, APELA, CHST15, STEAP1B, RBPMS2, BMP7, ALDH1A3, PLA2G4A, SEZ6, GAP43, NPFFR2, FAM13C, LMF1, SMARCA2, EZR, PHLDA1, MBNL3, PRKCA, DCC, RASSF3,
DCAF4L2, PPP1R3D, MSX2, PRKCH, CPNE4, ANKRD1, RND3, PDLIM1, ZIC3, SLC2A3, SCNN1A, SLCO4C1, KRT18, ALX1, DACT1
